# Interconversion of nucleotide di- and triphosphates

Organism: Homo sapiens
Source: miEAA, miRPathDB Reactome mature

microRNAs (8):
hsa-miR-7855-5p, hsa-let-7b-5p, hsa-miR-34a-5p, hsa-let-7a-5p, hsa-miR-1298-5p, hsa-miR-4710, hsa-let-7c-5p, hsa-let-7e-5p
